brachydactyly type A1D
Caenorhabditis elegans, Alliance of Genome Resources disease annotations

A brachydactyly type A1 that has material basis in heterozygous mutation in the BMPR1B gene on chromosome 4q22.

Identifier: DOID:0110978
Synonyms: BDA1D; brachydactyly type A1, D
Parent terms: is a brachydactyly type A1; is a genetic disease
Evidence codes: IEA electronic annotation

Associated genes (1):
- sma-6 (Serine/threonine-protein kinase receptor sma-6): implicated via orthology, IEA based on BMPR1B (Hsa)
